Organism: Mus musculus
Source: MSigDB 2026.2.Mm, Mammalian Phenotype Ontology

Members (34):
Adra1b, Ankfn1, Atp1a3, C1ql3, Cacna1b, Camk4, Chrna4, Cnr1, Drd1, Drd2, Drd3, Fmr1, Galr1, Galr2, Gpr139, Homer1, Homer2, Nacc1, Oprm1, Pdyn, Per2, Plat, Pomc, Ppp1r14c, Ppp1r1b,
Prlhr, Rgs4, Rps6ka5, Slc18a2, Slc6a3, Slc6a4, Tacr1, Tamalin, Taok2

Gene list: MP_ABNORMAL_CONDITIONED_PLACE_PREFERENCE_BEHAVIOR
anomaly in the ability of an animal to learn and remember an association between a putative rewarding internal state produced by a xenobiotic or drug with a neutral, unchanging environment
Exact source: MP:0009711
